# FANCONI ANEMIA, COMPLEMENTATION GROUP D2

Organism: Homo sapiens
Source: DisGeNET, all sources
Class: Disease or Syndrome

Score 0.3 or more (1):
FANCD2

Score 0.1 to 0.3 (1):
- FANCD2OS (FANCD2 opposite strand)

Score below 0.1, mostly text-mined (17):
FANCI, PCNA, RAD51, FANCL, BRCA1, BRCA2, FUT1, NTHL1, PRKN, REV3L, RPA2, USP1, WRN, WDR48, MUL1, CBLL2, TCF4

UMLS: C3160738
